Bromofos
Homo sapiens, DSigDB

Evidence: PubChem bioassay activity

Targets (4):
- PPARG (peroxisome proliferator activated receptor gamma): Potency 43.6412 uM
- NR3C1 (nuclear receptor subfamily 3 group C member 1)
- AHR (aryl hydrocarbon receptor): AhR Potency (uM) 24.3365 uM
- ESR1 (estrogen receptor 1): Potency 54.941 uM; Ratio Potency (uM) 57.1044 uM
